p73 transcription factor network
Mus musculus, NCI-Nature Pathway Interaction Database, Enrichment Map gene sets

Note: members projected from human orthologs

Genes (73):
- Aen (apoptosis enhancing nuclease)
- Ntrk1 (neurotrophic tyrosine kinase, receptor, type 1)
- Rchy1 (ring finger and CHY zinc finger domain containing 1)
- Afp (alpha fetoprotein)
- Foxo3 (forkhead box O3)
- Mdm2 (MDM2 proto-oncogene)
- Cdk6 (cyclin dependent kinase 6)
- Rack1 (receptor for activated C kinase 1)
- Brca2 (breast cancer 2, early onset)
- Bin1 (bridging integrator 1)
- Tuba1a (tubulin, alpha 1A)
- Casp2 (caspase 2)
- Hey2 (hairy/enhancer-of-split related with YRPW motif 2)
- Hsf1 (heat shock factor 1)
- Cdk2 (cyclin dependent kinase 2)
- Fasn (fatty acid synthase)
- Ndufs2 (NADH:ubiquinone oxidoreductase core subunit S2)
- Ep300 (E1A binding protein p300)
- Ccne2 (cyclin E2)
- Kat5 (K(lysine) acetyltransferase 5)
- Gata1 (GATA binding protein 1)
- Wt1 (WT1 transcription factor)
- Pfdn5 (prefoldin 5)
- Bak1 (BCL2-antagonist/killer 1)
- Wwox (WW domain-containing oxidoreductase)
- Dcp1b (decapping mRNA 1B)
- Il1rap (interleukin 1 receptor accessory protein)
- Mapk11 (mitogen-activated protein kinase 11)
- Itch (itchy, E3 ubiquitin protein ligase)
- Trp63 (transformation related protein 63)
- Bax (BCL2-associated X protein)
- Plk1 (polo like kinase 1)
- Rb1 (RB transcriptional corepressor 1)
- Abl1 (Abl proto-oncogene 1, non-receptor tyrosine kinase)
- Hagh (hydroxyacyl glutathione hydrolase)
- Cdkn1a (cyclin dependent kinase inhibitor 1A)
- Ada (adenosine deaminase)
- Fbxo45 (F-box protein 45)
- Prkacb (protein kinase, cAMP dependent, catalytic, beta)
- Gdf15 (growth differentiation factor 15)
- Bub3 (BUB3 mitotic checkpoint protein)
- Fas (Fas cell surface death receptor)
- Dedd (death effector domain-containing)
- Rela (Rela proto-oncogene, NFKB subunit)
- Nsg1 (neuron specific gene family member 1)
- Ccna2 (cyclin A2)
- Sfn (stratifin)
- Bcl2l11 (BCL2 like 11)
- Sp1 (trans-acting transcription factor 1)
- Pea15a (proliferation and apoptosis adaptor protein 15A)
- Il4ra (interleukin 4 receptor, alpha)
- Plk3 (polo like kinase 3)
- Serpine1 (serine (or cysteine) peptidase inhibitor, clade E, member 1)
- Pin1 (peptidyl-prolyl cis/trans isomerase, NIMA-interacting 1)
- Bub1 (BUB1, mitotic checkpoint serine/threonine kinase)
- Chek1 (checkpoint kinase 1)
- Nedd4l (neural precursor cell expressed, developmentally down-regulated gene 4-like)
- Sirt1 (sirtuin 1)
- Yap1 (yes-associated protein 1)
- Jak1 (Janus kinase 1)
- Mapk14 (mitogen-activated protein kinase 14)
- Trp73 (transformation related protein 73)
- Flot2 (flotillin 2)
- Cdk1 (cyclin dependent kinase 1)
- Clca2 (chloride channel accessory 2)
- Jag2 (jagged 2)
- Plpp1 (phospholipid phosphatase 1)
- Serpina1d (serine (or cysteine) peptidase inhibitor, clade A, member 1D)
- Myc (Myc proto-oncogene, bHLH transcription factor)
- Rnf43 (ring finger protein 43)
- Gramd4 (GRAM domain containing 4)
- Rad51 (RAD51 recombinase)
- Pml (promyelocytic leukemia)
